regulation of synapse organization
Sus scrofa, Gene Ontology annotations

Any process that modulates the physical form of a synapse, the junction between a neuron and a target (neuron, muscle, or secretory cell).

Identifier: GO:0050807
Synonyms: regulation of synapse organisation; regulation of synapse structure
Parent terms: is a regulation of cellular component organization; part of regulation of synapse structure or activity
Regulates: regulates synapse organization
Child terms with annotated genes: regulation of synapse structural plasticity (1); regulation of synapse assembly (91); regulation of synapse maturation (15); regulation of presynapse organization (21); regulation of postsynapse organization (74); regulation of synaptic membrane adhesion (1); regulation of presynaptic membrane organization (1); regulation of neuromuscular junction development (5); regulation of modification of synaptic structure (9); regulation of synapse pruning (7); negative regulation of synapse organization (6)
Aspect: biological process
Evidence codes: IBA biological aspect of ancestor; IEA electronic annotation

Genes annotated directly (3):
- NEDD4 (NEDD4 E3 ubiquitin protein ligase): involved in, IBA
- CTTNBP2 (cortactin binding protein 2): involved in, IBA
- SPARC (secreted protein acidic and cysteine rich): involved in, IBA

Genes annotated directly: involved in, IEA (13):
- APOE (apolipoprotein E)
- ARF4 (ADP ribosylation factor 4)
- CNTNAP4 (contactin associated protein family member 4)
- GPR158 (G protein-coupled receptor 158)
- IGSF9 (immunoglobulin superfamily member 9)
- KLK8 (kallikrein related peptidase 8)
- PTPRO (protein tyrosine phosphatase receptor type O)
- SLITRK2 (SLIT and NTRK like family member 2)
- SLITRK4 (SLIT and NTRK like family member 4)
- TNF (tumor necrosis factor)
- TUBB (tubulin beta class I)
- WNT3A (Wnt family member 3A)
- WNT5A (Wnt family member 5A)

Further genes annotated to more specific terms (152):
ARHGAP33, SEMA7A, ABHD17B, EPHA7, LRFN4, PAFAH1B1, ICAM5, VHL, CNTNAP1, RTN4, DCX, CAPRIN1, LSAMP, LRRTM3, PTK2B, HSPA8, PLXNC1, CACNA2D3, NRP2, ARHGAP32, ARHGAP44, APP, ARHGAP4, NTNG2, SEMA3F,
NEDD8, FYN, IL1RAPL2, RPS6KA5, NAE1, GPRASP3, CPEB3, CUX2, GPC4, PRICKLE1, DACT1, EFNA1, DCTN1, IL1RAPL1, CASKIN1, S1PR2, PLPPR4, ADAM10, IL1RAP, OPCML, NEURL1, GRID2, TREM2, CARMIL3, RTN4R,
TANC1, SNCA, KIF5B, NTM, PTPN13, SYNDIG1, GHRL, ADGRB3, DVL1, SRGAP1, PSEN1, PPFIA2, LRP4, EPHB2, NEGR1, C1QL2, OGT, SRPX2, LHFPL4, YWHAZ, SLITRK5, LRRC4B, VPS35, SLITRK1, CRTAC1,
CHRNA7, KCNK13, LRRK2, EFNA5, CLSTN3, SEMA4C, CDH2, CAMKV, NLGN1, CLSTN2, INS, RAPGEF2, TANC2, DOCK10, PDZD11, EPHB3, FZD1, CAPRIN2, CCDC141, CBLN1, LZTS3, UBE3B, SEMA4D, LRFN5, MDGA1,
ABL1, UBE2M, WNT7A, DLGAP4, RAP2A, IQSEC2, CLN3, EIF4G1, SDC2, RAB17, ABHD17C, SRGAP2, C1QL1, CDC20, SRCIN1, VANGL2, RAC3, GRID1, VSTM5, NEFL, GNA13, SLITRK6, NEUROD2, MARK1, EPHB1,
SEMA4A, CTNNB1, CDK5R1, ITGB1, PDXP, LIN7A, MYCBP2, EGLN1, SRGAP3, DLG5, ABHD17A, RHOA, SETD5, ARHGEF15, SLITRK3, DISC1, MAP1B, LIN7B, DAB2IP, LRFN2, CDKL5, PPP1R9B, FGF22, CDC42, FGF7,
EPHA4, DGKB
